Organism: Caenorhabditis elegans
Source: Alliance of Genome Resources curated wild-type expression

Genes expressed here (10):
- let-60 (Ras protein let-60): (L3 larva Ce, expression assay) PMID:37692087; (L4 larva Ce, expression assay) PMID:37692087
- cwn-1 (Protein Wnt-1): (Nematoda Life Stage, RNA in situ) PMID:21653614; (Nematoda Life Stage, RNA in situ) PMID:23946444
- lin-44 (Abnormal cell lineage protein 44): (L3 larva Ce, RNA in situ) PMID:30700527
- unc-59 (Septin): (L2 larva Ce, expression assay) PMID:32550451; (L3 larva Ce, expression assay) PMID:32550451
- cki-1 (Cyclin-dependent kinase inhibitor 1): (Nematoda Life Stage, in situ reporter) PMID:9716524
- ceh-13 (Homeobox protein ceh-13): (Nematoda Life Stage, in situ reporter) PMID:18981268
- pax-3 (Paired box protein 3 homolog): (Nematoda Life Stage, in situ reporter) PMID:26953187
- unc-53 (Adapter protein unc-53;Calponin-homology (CH) domain-containing protein): (Nematoda Life Stage, in situ reporter) PMID:19168673
- unc-62 (Homeobox protein unc-62): (Nematoda Life Stage, in situ reporter) PMID:23586691
- lin-39 (Homeobox protein lin-39): (Nematoda Life Stage, in situ reporter) PMID:16782085; (Nematoda Life Stage, in situ reporter) PMID:21177963; 1 more

Further genes annotated to more specific terms (5):
- unc-73 (CRAL-TRIO domain-containing protein;DH domain-containing protein;Rho guanine nucleotide exchange factor 26;Triple functional domain protein)
- dig-1 (Mesocentin)
- ceh-34 (Homeobox protein ceh-34)
- cye-1 (G1/S-specific cyclin-E)
- egl-15

Structure: sex myoblast
Blast cell which divides to product sex-specific muscle cells.
Identifier: WBbt:0008373
Parent terms: is a male-specific anatomical entity; is a blast cell
Child terms with annotated genes: male sex myoblast (5); hermaphrodite sex myoblast (1)
